embryonic/larval epithelial glial cell
Drosophila melanogaster, Alliance of Genome Resources curated wild-type expression

Epithelial glial cell of the embryo/larva.

Identifier: FBbt:00100514
Synonyms: lveg
Parent terms: is a epithelial glial cell; is a larval neuropil glial cell; is a embryonic/larval lateral glial cell

Genes expressed here (3):
- gcm (glial cells missing): (third instar larval stage, RNA in situ) PMID:16242405; (third instar larval stage, in situ reporter) PMID:16242405; 1 more
- gcm2 (gcm2): (third instar larval stage, RNA in situ) PMID:16242405
- Ser (Serrate): (larval stage, immunohistochemistry) PMID:23970418; (larval stage, in situ reporter) PMID:23970418
